leukocyte adhesion deficiency
Homo sapiens, Rat Genome Database disease ontology annotations

A combined T cell and B cell immunodeficiency that is characterized by defects affecting how white blood cells respond and travel to the site of a wound or infection affecting the immune system.

Identifier: DOID:6612
Synonyms: congenital leukocyte adherence deficiency; Leukocyte-Adhesion Deficiency Syndrome; Leukocyte-Adhesion Deficiency Syndromes
Parent terms: is a autosomal recessive disease; is a combined T cell and B cell immunodeficiency; is a leukocyte disease
Child terms with annotated genes: leukocyte adhesion deficiency 1 (2); leukocyte adhesion deficiency 3 (3)
Evidence codes: EXP inferred from experiment; IAGP association of genotype and phenotype

Genes annotated directly (1):
- ITGB2 (integrin subunit beta 2): EXP from CTD PMID:9653089; IAGP PMID:10886250; IAGP PMID:14512306; 3 more

Further genes annotated to more specific terms (2):
- RASGRP2 (RAS guanyl releasing protein 2)
- FERMT3 (FERM domain containing kindlin 3)
